carbohydrate binding
Sus scrofa, Gene Ontology annotations

Binding to a carbohydrate, which includes monosaccharides, oligosaccharides and polysaccharides as well as substances derived from monosaccharides by reduction of the carbonyl group (alditols), by oxidation of one or more hydroxy groups to afford the corresponding aldehydes, ketones, or carboxylic acids, or by replacement of one or more hydroxy group(s) by a hydrogen atom. Cyclitols are generally not regarded as carbohydrates.

Identifier: GO:0030246
Synonyms: sugar binding
Parent terms: is a binding
Child terms with annotated genes: polysaccharide binding (20); monosaccharide binding (46); oligosaccharide binding (14); calcium-dependent carbohydrate binding (2)
Aspect: molecular function
Evidence codes: IBA biological aspect of ancestor; IEA electronic annotation; ISS sequence or structural similarity

Genes annotated directly (4):
- CLEC4F (C-type lectin domain family 4 member F): enables, IBA; IEA
- GUSB (glucuronidase beta): enables, IBA
- LOC110258710: enables, IBA; IEA
- ZP3 (zona pellucida glycoprotein 3): enables, ISS

Genes annotated directly: enables, IEA (159):
A0A286ZJJ9, A0A287AEW5, A0A5G2RI39, ADGRL1, ADGRL2, ADGRL3, ASGR1, ASGR2, ATRN, ATRNL1, BCAN, CALR, CD207, CD209, CD24, CD248, CD302, CD34, CD69, CD72, CD93, CEMIP, CEMIP2, CHODL, CLC,
CLEC10A, CLEC11A, CLEC12A, CLEC12B, CLEC14A, CLEC17A, CLEC18, CLEC1A, CLEC1B, CLEC2B, CLEC2L, CLEC3A, CLEC3B, CLEC4E, CLEC4G, CLEC7A, CLECL1, CNTN1, CNTN2, COL9A1, COLEC10, COLEC11, COLEC12, CRYBG1, CRYBG2,
CRYBG3, DCDC1, DGCR2, EMC7, EMCN, EPM2A, ERLEC1, EVA1C, FAM3A, FAM3B, FAM3C, FAM3D, FCER2, FREM1, GAA, GALM, GALNT1, GALNT10, GALNT11, GALNT12, GALNT13, GALNT14, GALNT15, GALNT16, GALNT17,
GALNT18, GALNT2, GALNT3, GALNT4, GALNT5, GALNT6, GALNT7, GALNT8, GALNT9, GALNTL6, GANAB, GANC, GCKR, GFPT1, GFPT2, GPCPD1, K7GLG1, KLRB1, KLRD1, KLRF1, KLRG1, KLRG2, KLRK1, KRT1, LAYN,
LGALS1, LGALS12, LGALS3, LGALSL, LMAN1, LMAN1L, LMAN2, LMAN2L, LOC100519314, LOC100520832, LOC100523789, LOC100624628, LOC100625180, LOC100626015, LOC100739611, LOC106507518, LOC106507519, LOC110255185, LOC110258709, LOC110258711, LOC110259262, LOC110259943, LOC110260749, LY49, LY75,
MAB21L2, MAN2A1, MAN2A2, MAN2B1, MAN2B2, MAN2C1, MBL2, MGAM, MGAM2, MLEC, MRC1, MRC2, NCAN, NECAP1, OLR1, OS9, PKD1, PKD1L2, PLA2R1, POMGNT1, PRPF19, PTPRB, REG3G, REG4, SELE,
SELL, SELP, SFTPA1, SFTPD, SI, STBD1, THBD, VCAN, ZG16B

Genes annotated directly: enables, IEA; IBA (7):
LGALS9, LGALS2, LGALS4, LGALS7, GRIFIN, LGALS8, A0A8W4FD45

Further genes annotated to more specific terms (57):
PYGL, ITLN2, LOC110255228, LOXL2, PLOD3, HK1, OGFOD2, FCN2, PHYH, HKDC1, VTN, CHID1, P4HA3, ENDOU, FUOM, PPP1R3G, PFKM, ENPP1, LOC110260310, ACR, MBL1, OGFOD3, IGF2R, P4HA2, CLN5,
ENG, ENPP2, PPP1R3C, HK3, OGFOD1, LOC110260309, A0A4X1TT69, P4HTM, PPP1R3F, SLC2A3, P3H2, FBP1, PLOD2, LOC100736733, EGLN1, P3H1, PPP1R3A, PPP1R3D, PLOD1, P3H3, ALDOA, PTX3, AGL, GPI, RAB4B,
EGLN3, PPP1R3E, ALPK1, PPP1R3B, SLC2A8, P4HA1, HK2
